gga-miR-182-5p
Gallus gallus, miRDB v6.0

Method: targets predicted by MirTarget, scored from 50 to 100; a score above 80 is most likely real

Predicted targets, score 80 to 90 (170):
ABAT, ABHD18, ACTR2, ADAM22, ADGRA2, ADGRL4, ALS2L, ARF4, ARHGAP10, ARID4A, ARMC1, ARRDC3, ATRNL1, ATVR1, BCAT1, BCL11A, BRMS1L, BROX, C20H20ORF24, CADM2, CASP2, CBFA2T3, CBX7, CEP128, CHST1,
CLIC6, CNIH4, DGKH, DKK2, DLG1, DPYD, EDIL3, ELL2, EPB41L4A, EZR, FBXW11, FEM1C, FGF9, FOXK1, FOXN2, FOXN4, FOXO3, FOXRED2, FXR1, FYCO1, GDF10, GDNF, GFPT2, GLIS3, GMFB,
GNAZ, GNG5, GPC1, GPR12, GPR22, GPSM1, HHIP, HMP19, HOOK3, HRH3, IGDCC3, INPP5A, INSIG2, IRF2BPL, KCNMA1, KCNT2, KCTD14, KCTD2, KDM2B, KIAA0319, KIF26A, KIF6, LOC100859020, LOC421108, LPP,
LRCH2, LSM14A, LYPD6B, MAK, MAPK11, MAPRE1, MITF, MKL2, MOSPD2, MRS2, MYRIP, NAPEPLD, NBN, NCALD, NDRG1, NF1, NGLY1, NIT2, NKAIN4, NR6A1, NRCAM, NUP50, OCSTAMP, OGT, OSBPL2,
PAIP1, PATJ, PAX2, PCNX1, PDE9A, PDZD8, PEDS1, PHF21B, PIP5K1B, PLEKHA1, PNPLA3, PPM1L, PPP1R9A, PPP3CA, PPP3R1, PRDM1, PRKCI, PRTG, PTP4A3, RAB10, RAB43, RAD21, RAD54B, RDX, RECK,
RIMS4, RIPK1, SDC2, SEPHS1, SEPTIN6, SERINC3, SETD1A, SGMS2, SIN3B, SLC17A9, SNTA1, SNX4, SPAST, SPIN1, SPRED2, SPTSSBL, SRI, STAG1, STK17B, STK26, STRADA, SV2C, TAF4, TAPT1, TMEM150C,
TMEM198, TMEM260, TMEM38A, TOX3, TPST2, TRAF5, TRIO, TTPAL, UFL1, USP24, USP5, WRB, XKR4, XKR6, ZBTB20, ZCCHC14, ZFAND5, ZFAT, ZNF800, ZNRF2

Predicted targets, score 90 to 100 (155):
GK2, FAM171A1, MYH9, STXBP5, PCMT1, RUFY2, ADGRL2, CEP41, MINDY3, SEPTIN7, EOMES, BRPF3, EPAS1, APBA2, WDR82, FOXF2, FANCL, PAFAH1B1, DAAM2, CELF1, SLC25A16, MLLT1, PRKAA2, JMJD1C, SPATA13,
KTN1, DCUN1D1, KIAA1958, RNF144B, CREB1, CCNY, IFFO2, XPR1, OSBPL10, ABHD17B, SCN2B, WIPI2, MTSS1, YWHAG, XRN1, TATDN1, FBXW7, HIF1AN, TMX3, ADAMTS18, SLCO3A1, TRIM37, PLPPR4, FAM210B, DOCK9,
MAGI1, MBNL2, PEX5, NEXMIF, TBC1D16, RGS17, AEBP2, DSTN, UBASH3B, C4BPM, GGH, LRIG3, HAS2, ARHGEF33, BOD1L1, SOAT1, SP3, RNF208, TTBK2, SCML4, PRDX4, SLITRK4, KLHL26, EIF3A, CDV3,
FRMD5, INTS6, PCDH8, SPIN1L, ONECUT2, GNAQ, INSIG1, AMPH, PLEKHA3, EIF3J, SHC4, SH3KBP1, GRHL2, TBK1, GNA13, JAM3, DAAM1, ZFP36L1, JAZF1, VIPR1, ARHGEF3, VLDLR, EPYC, UPK1B, SLC39A9,
QKI, FRS2, SLC1A1, DAB1, ADD3, ACSF2, SLC35E3, PCMTD1, ARFGEF3, NPC1, SRSF6, IMPAD1, ELAVL4, CLPTM1L, WIPF1, TPK1, DOK5, BNIP3, ADRA2C, AGA, RASA2, NRN1, STX7, CCSER1, PJA2,
YIPF4, TCF7, KLHL4, TCF7L2, SLC1A2, KIAA1217, MYO7B, ISCU, EVI5, SLC25A1, LRP1B, TOR3A, CDK6, AGO1, ARC, FAM49B, SHF, MAP2K1, PNPLA2, DMXL1, ITPR1, CAMSAP2, RASA1, FOXN3, TAF15,
CORO1C, WDR36, ELL, GMPS, GZF1

Transcript models since retired from RefSeq, score 80 or more (158):
NM_204666, NM_205468, XM_001233571, XM_004935372, XM_004936475, XM_004936566, XM_004936599, XM_004936666, XM_004937046, XM_004937931, XM_004938249, XM_004938345, XM_004939624, XM_004939658, XM_004940040, XM_004940041, XM_004943028, XM_004943237, XM_004943320, XM_004943321, XM_004943322, XM_004944560, XM_004945071, XM_004947083, XM_004948746,
XM_015274162, XM_015274166, XM_015274382, XM_015274385, XM_015274392, XM_015274396, XM_015274401, XM_015274407, XM_015274411, XM_015274425, XM_015274431, XM_015274436, XM_015274440, XM_015274443, XM_015275322, XM_015275439, XM_015275593, XM_015275687, XM_015275819, XM_015275904, XM_015276129, XM_015276130, XM_015276131, XM_015276132, XM_015276134,
XM_015278073, XM_015279125, XM_015279534, XM_015279837, XM_015280202, XM_015280228, XM_015280371, XM_015280415, XM_015280515, XM_015280580, XM_015280683, XM_015280706, XM_015280741, XM_015280850, XM_015281142, XM_015281552, XM_015281920, XM_015281921, XM_015281992, XM_015281993, XM_015282028, XM_015282030, XM_015282033, XM_015282595, XM_015282686,
XM_015282763, XM_015284116, XM_015284690, XM_015284909, XM_015285306, XM_015286423, XM_015286513, XM_015286762, XM_015286763, XM_015286764, XM_015286765, XM_015286766, XM_015286767, XM_015286769, XM_015286990, XM_015286992, XM_015286994, XM_015286995, XM_015287740, XM_015287741, XM_015287742, XM_015287743, XM_015287923, XM_015287964, XM_015288186,
XM_015288548, XM_015288554, XM_015288555, XM_015288556, XM_015289009, XM_015289010, XM_015289359, XM_015289372, XM_015289373, XM_015289445, XM_015290354, XM_015290507, XM_015290919, XM_015290922, XM_015290924, XM_015290931, XM_015290932, XM_015290933, XM_015290934, XM_015290935, XM_015290936, XM_015290948, XM_015290950, XM_015290952, XM_015291093,
XM_015291435, XM_015291436, XM_015291438, XM_015291439, XM_015291440, XM_015291610, XM_015291611, XM_015291612, XM_015291613, XM_015291765, XM_015292197, XM_015292971, XM_015293595, XM_015294274, XM_015294275, XM_015295615, XM_015296417, XM_015296524, XM_015296644, XM_015296647, XM_015298723, XM_015298724, XM_015298886, XM_015298887, XM_015300056,
XM_015300449, XM_015301620, XM_015302540, XM_416715, XM_418948, XM_419869, XM_422156, XM_426667
